ZNF518A (zinc finger protein 518A)
Homo sapiens, DoRothEA, low-confidence levels D and E

Confidence scale: A (highest, curated) to E (lowest, predicted from motifs or co-expression)

Confidence E, positive mode of regulation (419):
AARS2, AASDH, ABCC5, ABHD18, ACAD10, ACVR2A, ADD3, AGBL2, ALG10B, ALG13, ALG6, ANAPC4, ANAPC5, ANGEL2, ANKAR, ANKFY1, ANKRD26, ANKRD36B, AP4B1, APAF1, APBB3, ARHGAP12, ATF7IP, ATM, ATP6AP1L,
ATPSCKMT, ATXN7L1, BAZ2B, BBS4, BCLAF1, BCLAF3, BCS1L, BIRC2, BIVM, BRCA1, BTBD8, BTN3A1, C11orf65, C18orf54, C1QTNF6, C2CD5, C4orf33, C5, C5orf63, C6orf163, CA5A, CAPN3, CASD1, CATSPER2, CBR4,
CCDC125, CCDC14, CCDC15, CCDC180, CCDC191, CCDC30, CCDC7, CCDC82, CCNT2, CDC16, CDRT4, CENPC, CEP135, CEP152, CEP162, CEP164, CEP192, CEP290, CEP43, CEP44, CEP57L1, CEP78, CEP83, CEPT1, CFAP44,
CFAP54, CHKB, CLHC1, CLK4, CMTR2, CNEP1R1, CNTRL, COX15, CPAP, CTPS2, CYB5R5, DAAM1, DBF4B, DCAF17, DCAF8, DDX17, DDX55, DDX60L, DMAP1, DMTF1, DMXL2, DNMT3B, DZANK1, DZIP3, EDRF1,
EFCAB7, EFHC1, ELMOD2, ELP1, EPG5, EPM2AIP1, ERI2, ERMARD, ETFBKMT, ETNK1, EXOC1, FAM111A, FAM149B1, FAM218A, FAM47E, FAM90A1, FANCL, FANCM, FAR1, FBXO22, FKTN, FMO4, FPGT, FRA10AC1, FSIP2,
GABPA, GABPB2, GANC, GCFC2, GDAP1, GDAP2, GLCCI1, GLMN, GOLGA1, GOLGA8N, GOPC, GPCPD1, HAUS3, HERC4, HLTF, HMGN1, HMGN2, ICE2, IFT172, IFT56, IFT80, INO80D, INTS2, INTS3, INTS6L,
INTU, ITFG2, KIAA0825, KIF3A, KIN, KLHL3, KMT5B, KNTC1, KRABD4, KRIT1, L3MBTL1, LCOR, LHX4, LMLN, LRIG2, MATR3, MBTD1, MCM9, MED23, METAP1D, METTL15, METTL25, MGA, MIPOL1, MITD1,
MKS1, MON2, MPHOSPH9, MSANTD2, MTBP, MTF2, MTHFSD, MTMR4, MTR, MTRF1, MTX3, N4BP2, N4BP2L2, NBPF11, NBPF12, NCBP3, NEK1, NHLRC2, NHLRC3, NKTR, NRDE2, NSUN3, NSUN6, NUDT6, OFD1,
OGA, OMA1, ORC4, OSGEPL1, PAN2, PCBD2, PCNX4, PCYOX1L, PGAP2, PHF6, PJVK, PKN2, PLAGL1, PMS1, PMS2, POGZ, POLI, POLK, PPIL3, PPIP5K2, PPWD1, PRMT7, PRMT9, PROX2, PSTK,
PTCD2, PTCD3, PUS10, PUS7L, RABL2A, RAD23A, RAD54B, RASA1, RASA2, RBM12B, RBM26, RBM39, RBM4B, RBM5, RECQL5, RELCH, RGS17, RIC3, RNF170, RNPC3, RPAP2, RPGRIP1L, RSRC2, RUFY2, RUFY3,
RWDD3, SAMD9L, SANBR, SAXO6, SCAI, SEC22A, SENP7, SETD4, SETDB2, SGK3, SHISA9, SIRT5, SKP2, SLC10A7, SLC24A1, SLC25A14, SLC25A40, SLC35A1, SLC35A5, SLC35D1, SLC35F5, SLC38A6, SLC38A9, SLF1, SLF2,
SLX4IP, SMARCAD1, SPATA7, SPDYE5, SPEF2, SPG11, SRD5A1, SRSF6, STRADA, STX16, STXBP3, SUCO, SUPT20H, SWT1, TAMM41, TAS2R14, TAS2R20, TAS2R4, TAS2R5, TASOR, TBC1D32, TBC1D8B, TBCK, TEFM, TET1,
TET2, TFCP2, TGDS, THAP6, THAP9, THOC1, TIA1, TIGD1, TMEM144, TMEM161B, TMEM168, TMEM182, TMEM212, TMEM218, TMEM260, TRA2A, TRAPPC6B, TRIM52, TRIM66, TRMT10B, TRMT13, TSC1, TTC13, TTC14, TTC17,
TTC21A, TTC31, TTC5, TYW5, U2SURP, UACA, UBA5, UBA6, UBN2, UNK, UPF3A, USP40, VPS36, VPS50, VPS8, WDR11, WDR17, WDR27, XPO1, ZBED5, ZBTB37, ZC2HC1A, ZDHHC17, ZDHHC21, ZDHHC6,
ZFP14, ZKSCAN1, ZKSCAN3, ZKSCAN7, ZMAT1, ZMYM1, ZMYM6, ZNF10, ZNF107, ZNF117, ZNF138, ZNF140, ZNF182, ZNF214, ZNF226, ZNF236, ZNF248, ZNF280D, ZNF300, ZNF311, ZNF320, ZNF326, ZNF334, ZNF337, ZNF397,
ZNF404, ZNF418, ZNF431, ZNF44, ZNF443, ZNF471, ZNF493, ZNF512, ZNF527, ZNF528, ZNF546, ZNF559, ZNF587, ZNF594, ZNF605, ZNF611, ZNF638, ZNF662, ZNF667, ZNF674, ZNF678, ZNF680, ZNF681, ZNF684, ZNF700,
ZNF701, ZNF708, ZNF717, ZNF736, ZNF776, ZNF780A, ZNF780B, ZNF782, ZNF789, ZNF793, ZNF808, ZNF84, ZNF841, ZNF846, ZNF891, ZNF91, ZRANB2, ZRANB3, ZSCAN30
